Organism: Homo sapiens
Source: DGIdb

Targets (8):
- LATS1 (large tumor suppressor kinase 1): inhibitor; GuideToPharmacology
- MAP2K2 (mitogen-activated protein kinase kinase 2): inhibitor; GuideToPharmacology, MyCancerGenome
- BRAF (B-Raf proto-oncogene, serine/threonine kinase): JAX-CKB
- NRAS (NRAS proto-oncogene, GTPase): JAX-CKB
- AURKA (aurora kinase A): inhibitor; GuideToPharmacology, MyCancerGenome
- AURKC (aurora kinase C): inhibitor; GuideToPharmacology, MyCancerGenome
- AURKB (aurora kinase B): inhibitor; MyCancerGenome, TTD
- MAP2K1 (mitogen-activated protein kinase kinase 1): inhibitor; GuideToPharmacology, MyCancerGenome

Compound: BI-847325
